GO term: arginyl-tRNA aminoacylation
Species: Drosophila melanogaster
Database: Gene Ontology annotations
Description: The process of coupling arginine to arginyl-tRNA, catalyzed by arginyl-tRNA synthetase. The arginyl-tRNA synthetase is a class-I synthetase. The activated amino acid is transferred to the 2'-OH group of an alanine accetping tRNA. The 2'-O-aminoacyl-tRNA will ultimately migrate to the 3' position via transesterification.
Identifier: GO:0006420
Parent terms: is a tRNA aminoacylation for protein translation
Aspect: biological process
Evidence codes: IEA electronic annotation; TAS traceable author statement

Genes annotated directly (3):
- ArgRS (Arginyl-tRNA synthetase): involved in, TAS PMID:26761199; IEA
- ArgRS-m (Arginyl-tRNA synthetase, mitochondrial): involved in, TAS PMID:26761199; IEA
- CG8097 (uncharacterized protein): involved in, IEA
